# Niflumic Acid

Organism: Homo sapiens
Source: Harmonizome dataset HMDB Metabolites of Enzymes
Set type: metabolite
Association: protein-metabolite associations by manual literature curation
Measurement: association by literature curation

Genes (8):
- CLCNKA (chloride voltage-gated channel Ka)
- PLA2G1B (phospholipase A2 group IB)
- PLA2G4A (phospholipase A2 group IVA)
- PTGS1 (prostaglandin-endoperoxide synthase 1)
- PTGS2 (prostaglandin-endoperoxide synthase 2)
- SLC16A1 (solute carrier family 16 member 1)
- SLC16A7 (solute carrier family 16 member 7)
- UGT1A9 (UDP glucuronosyltransferase family 1 member A9)

Link: http://www.hmdb.ca/metabolites/HMDB15573
